# MP_INCREASED_PROTEIN_LEVEL

Organism: Mus musculus
Source: MSigDB 2026.2.Mm, Mammalian Phenotype Ontology

increase in the amount of any of the macromolecules consisting of long chains of amino acids in peptide linkage

Members (1611):
Zfp54, Elp6, Gpr22, Casp12, C1d, Prps1, 6430548M08Rik, Fndc7, Hook3, Smarca2, Dmp1, Klk14, Ugcg, Hs3st3a1, Ank1, Rab3ip, Slc5a11, Ncald, Cpox, Dynll1, Nfic, Kcnj6, Spred1, Galnt11, Usp54,
Mynn, Hgsnat, Cant1, Inpp5d, Dhx9, Trp53, Klk13, Mark3, Glis2, Nckap1l, Pla2g5, Cd276, Rec8, Ncoa5, Trub1, Stat6, Fgf22, Cyp17a1, Capn12, Atp6v1b1, Tmprss6, Eif4g1, Dsg1c, Ppp2r5c, Actn4,
Kiss1r, Senp3, Bbs5, Tmem108, Vti1a, Tnfaip1, Arfgef3, Zbtb20, Prrt2, Vav2, Cystm1, Nt5e, Ace, Tlr4, Mllt3, Il12rb2, Sectm1a, Zfp423, Mcf2l, Pip5k1c, Slc15a3, Gprc6a, Gm1043, Atp13a3, Marco,
Col4a3, Naa10, B4galt5, B4galnt2, Tnks, Foxj3, Trpm2, Lacc1, Dpp9, Mmut, Pgrmc1, Pax5, Slco3a1, Riok2, Ctsa, Odaph, Dnaaf2, Slc4a4, Pacsin1, Chkb, Agtrap, Il1r2, Tmem41b, Epb41, Zdhhc12,
Ubl4b, Rac1, Mgrn1, Hoxa2, Oma1, Fads1, Kcnh6, Rhag, C1qtnf6, Tanc2, Lep, Bnip5, Cdan1, Zfp961, Wac, Dnase1l2, Gbx1, Phex, Bmp6, Vps37b, Tgfb1, Il4ra, Cxcr2, Tlr7, Bsg,
Lats1, Tnfrsf10b, Elavl1, Pld4, Tyk2, Agpat1, Ghr, Tigd3, Cntn5, Cdh4, Sod2, Pparg, Rhbdd3, Agt, Rnf208, Cul9, Pomc, Lgals3, Cyb561, Rbms1, Itln1, Mphosph9, Tmod1, Esr1, H1f10,
Cep135, Cldn13, Plekhm1, Arrb2, Qsox2, Adcy6, Ap4e1, Syt17, Cplx4, Xdh, Rxfp2, Il2, Nucb2, Nphs2, Fgf2, Pak2, Gpr87, Tmem131, Slc16a2, Ly86, Asnsd1, Clmp, Tmem167, Bnc1, Usp49,
Mc4r, Mbip, Gpr101, Zfp60, Sox4, Lrp1, Pla2g7, Plaat1, Ifngr1, Apela, Aqp12, Dap3, Atp5mk, Nefh, Ccr2, Gria1, Wdr47, Gpr63, Mfsd8, Ccdc92, Sez6l, Ash1l, Uchl1, Ociad2, Noc4l,
Plxnc1, Fermt1, Tfpi2, Cpa1, Srp9, Vamp8, Ces2a, Pitx3, Ift88, Kcng4, Acot12, Mpnd, Wdr41, Gatad2b, Dmd, Bcs1l, Tmem87a, Ccdc40, Elk4, Otop1, Wnk4, Rdur, Chst8, Zfp383, Rora,
Tent5a, Khdrbs3, Prdm4, Wtip, Casq1, Gpat3, Trafd1, Irf3, Bysl, Btrc, Amt, Crh, Retnlg, Procr, Lum, Topors, Cmtm7, Ccl25, Nr3c1, Cd55, Tram2, Foxp3, Nfil3, Scarf1, Zc3h11a,
Sfswap, Adipor2, Glrx3, Msi2, Nhlh2, Sfr1, Lat2, Rnf168, Atg4b, Abcb4, Pzp, Mstn, Nrgn, Shroom2, Poc1a, Zeb1, Ric1, Trex1, Lamp2, Tmem163, Phip, Il1rn, Gast, Traf2, Bcorl1,
Arfip2, Abca16, Kbtbd2, Jak1, Cisd2, Aasdh, Dner, Slc34a1, Nos3, Uckl1, Ms4a12, Slc39a14, Pdzd8, Bpnt1, Rab27a, Adamts13, Trim31, Thra, Saa3, Shmt1, Arhgef18, Inhbb, Ciita, Acvr1, Glrb,
Trp53bp2, Aldh1a3, Ctse, Scamp2, Col10a1, Prkd3, Prkag2, Cd44, Kit, Arrdc1, Alb, Bhmt, Kmt2b, Ighmbp2, Adck5, Ikzf3, Egfem1, Igtp, Aqp1, Il1r1, Slx1b, Usp20, Cwc22, Itgb6, Rab23,
Tmprss2, Rras, Plekhh1, Pfn1, Marchf2, Pdia4, Lyz2, Cyp11b2, Mpg, Zmym2, Piezo1, Zcchc3, Baz2b, Ankrd28, Aktip, Lrrc41, Tafa4, Gstm5, Tent4a, Ido1, Adar, Scarb1, Mxra7, Stx16, Slc6a15,
Gatm, Hbs1l, Mybbp1a, Akr1b8, Cdin1, Snd1, Fech, Cnih2, Alk, Atp8b2, Prox1, Col9a2, Erlin1, Ppargc1a, Zfp691, Sirt4, 1500009L16Rik, Clec4g, Ano1, Marchf6, Golt1a, Kpna1, Asxl2, Enc1, Rab33b,
Adprs, Itgal, Ctsc, Clcn2, Fhip2b, Nkx2-6, Rbm39, Ing4, Fuom, Rbpjl, Prkdc, Ube2o, Rap1gap, Art1, Ipp, Rfxank, Clcnka, Atp2b1, Wars1, Fam221a, Slamf6, Zfp664, Yae1d1, Galnt18, Col4a4,
Lancl3, Nsg2, Trim8, Dcaf15, Tlr8, Ifng, Dok1, Wt1, Crebbp, Scn4a, Ccl2, Prss21, Stx6, Crim1, Sp7, Akr1b7, Trim16, Cyp2b10, Clcnkb, Vgll4, Ahcyl1, Usp30, Sorbs2, Cst6, Sting1,
Cabin1, Col1a2, Mta3, Mfsd1, Ccdc117, Amacr, Mavs, Park7, Entpd6, Ceacam3, Sdsl, Tcf20, Foxd2, C3ar1, Ncaph2, Glmp, Arhgap30, Xk, Chd2, Cpb1, Rhpn1, Gadd45a, Phyh, Kmt2d, Satb2,
Plekhf2, Pcsk1, Rsad2, Stx11, Aoc1, Tnfaip8, Sim1, Lcat, Hcfc2, G2e3, Dclk1, 4933430I17Rik, Gfm1, Abi2, Babam1, Rp9, Pstpip2, Mas1, Glra2, Tmem218, Selenov, Mmp13, Magi2, Ptprc, Myh11,
Clock, Vav3, Arhgdia, Slc48a1, Prap1, Vps13c, Scfd2, Dcun1d5, Pdgfb, Xpnpep1, Dpm2, Elmod1, Pgbd5, Pramel31, Esrra, Larp6, Miga1, Ajap1, Lrp6, Top2a, Rnasek, Zgrf1, Phf8, Plcd1, Gata5,
Wdr27, Dennd5b, Dicer1, Apex1, Agpat2, Ier3ip1, Ap2a2, Slc4a5, Polg, Notch2, Zfp281, Ap3s1, Ptpn23, Ncor2, C1qtnf3, Glyctk, Tmem240, Ydjc, Ar, Tspoap1, Spryd3, Hprt1, Pla2g2e, Clcn1, Bbs4,
Trem2, Ldlr, Dusp22, Cast, C1qtnf4, Dhrs7b, Slc39a5, 4933428G20Rik, Cyp19a1, Vax1, P2ry14, Tmem237, Fas, Lat, Stxbp5l, Pcdhgb2, Capn3, Osmr, Cideb, Abcb11, Faim, Cbx6, Kbtbd8, Ccdc198, Camsap3,
Ppp2r3a, Gprc5a, Mir204, Arrdc5, Sdccag8, Aspa, Grm1, Ift43, Sh3rf3, Sst, Irgm1, Snx15, Tppp, Sertad2, Rps2, Smpdl3b, Cxcl5, Fbn2, Ccdc50, Cox14, Nfkb1, Adora2b, Tbx3, Fam120a, Rc3h1,
Cyb5d1, Dtx3l, Ccl28, Gck, Armc2, Brd2, Lrrc56, Pygm, Rabggta, Tex261, Ube2j1, Papola, Sp5, Vezt, Dym, Akap8l, Fam3a, Trim38, Tnfrsf11b, Ing2, Slc25a4, Srxn1, Cdca5, Abcc2, Dnajc17,
Dnm2, Tmem121b, Trpm7, Fhl1, Dcun1d3, Rnf128, Nlrx1, Cpsf4l, Rwdd1, Sh3gl2, Sgip1, Slc44a3, Gja5, Sidt2, Nfe2l2, Mefv, Folr1, Cadps2, Abca6, Apom, Eif2ak2, Lyn, Gnptab, Dusp18, Bloc1s6,
Cacybp, Cib3, Otc, Slc46a1, Tnfrsf1a, Slc20a2, Pramel1, Kcnma1, Nr3c2, Emcn, Wee1, Duoxa2, Fnbp1, Tmem268, Fth1, Bmp3, Vdr, Ncam2, Ireb2, Asxl1, Zscan10, Il20rb, Cnga3, Kdm4c, Nog,
Slc40a1, Hsd17b1, Treml1, Rab3gap1, Pdss2, Colgalt2, Hpx, Large1, Cox15, Cdc42ep3, H1f8, Ankhd1, Barx2, Asf1a, Bbs7, Elk3, mt-Tl1, Aff2, Atg16l1, Atp11c, Fam3d, Gpld1, Sel1l3, Abca17, Acsm3,
Rab33a, Asb4, Hivep1, Kcnab3, Ldlrad4, Loxl4, Slc28a3, Cbs, Cav3, Whamm, Entpd5, Mocs2, Polr1d, Apbb2, Lsm3, Ccr1, Agap1, Il18bp, Itgb3, Terb1, Mertk, Sike1, Hacl1, Jmjd4, Sbspon,
Il9, Cep43, Tnfaip8l2, Acbd5, Clec4a2, Usp47, Otog, Barx1, Tbk1, St6galnac2, Pcsk2, Zdhhc13, Ank, Myof, Tm9sf4, Cdh13, Slc50a1, Mcts1, Zfp280d, Neto2, Prkaa2, Rexo2, Golga3, 2010003K11Rik, Sgcd,
Itga7, Rbpms, Phc3, Ppox, Luc7l3, Il13ra1, Siglece, Gnptg, Klhl3, Fhip2a, Fbxo33, Dusp11, Dnajc30, Rab39b, Tuba1c, Sqstm1, Trim29, Me1, Depdc5, Rnf4, Zmpste24, Adgrg5, Zg16, Cckar, Macir,
Dipk1a, Unc93b1, Smg1, Rnf157, Rab5c, Klc3, Il10ra, Postn, Cyp1a1, Faf1, H2-Ab1, Plekhm2, Gm5127, Hnf1a, Hpcal1, Il6ra, Golph3, Hint2, Nlrc3, Katnal2, Lhcgr, Hyal2, Corin, Mysm1, Slc2a6,
Dgkk, Gins2, Apmap, Hck, Mxd4, Umod, Epas1, P4htm, Gad2, Gria2, Med12l, Crp, Was, Iigp1c, Acox1, Cxcr3, Grtp1, Fam53a, Nmt2, Mettl24, Adipoq, Mir149, Aopep, Nr0b2, Gnao1,
Dse, Cdkl4, Mipep, Chrnb2, Ctdsp1, Ndfip2, Rragc, Trim21, Ces1d, Il6st, Cyp39a1, Cav1, Sla2, Prkcz, Olfm4, Pxk, Cmah, Ska2, Hnrnpd, Ncoa3, Sbsn, Cdkn1c, Stat1, Dyrk1b, Slc29a3,
Pmp22, Cabcoco1, Man2a1, Patj, Pcdhgc3, Retnlb, Syncrip, Plaat3, Baz2a, Bach2, Aim2, Sirpb1a, Fmo1, Zc3h12d, Scgb1a1, Kctd1, Adamts17, Gsta4, Flnb, Pde3b, Csf3, Il23r, Jmjd7, Eln, Gstk1,
Nav2, Zfp513, Itga1, Suco, Il4i1, Zfp266, Taf6, Arvcf, Aifm3, Setd4, Slco1b2, Hamp, Bbs2, C9orf72, Map3k7, Itgb2, Dusp1, Cidea, Mmaa, Mir146, Itgad, Hrg, Tcf7, Masp1, Trnt1,
Anxa1, Mipol1, Ocstamp, Ttc28, Pitpnc1, Rspo1, Bcl2l15, Idua, Insyn2b, Mvk, Spin1, Zfp760, Enkur, Kcnb2, Afap1l2, Ccdc78, Aire, Clcn5, C1galt1, Naga, Cnot6l, Itprid2, Arv1, Or9g4, Myh9,
Ddit3, Ythdf3, Zc3h4, Arhgef6, Ntaq1, Tbc1d22a, Ralgps1, Ubxn10, Bcr, Clpp, Prxl2a, Rrm2b, Skic2, Ctsd, Endov, Lama4, Zzef1, Tyro3, Lrrc8d, Nfkbia, Prdx5, Jag1, Cfi, Dhrs2, Fdxr,
Ttc39aos1, Hoxc13, Ubn1, Tmem127, Abcg5, Marchf5, Lcn2, Uaca, Cfhr1, Gc, Agl, Tysnd1, Krit1, C4bp, Lrrk1, Slc33a1, Stt3b, Abcc12, Gba1, Mmd, Prkd2, Cibar1, Myo6, Zhx3, Cirbil,
Tbc1d20, Pilrb1, Col4a1, Cd151, Mprip, Wsb2, Nop10, Als2cl, Pax4, Iqgap2, Alkbh6, Lsm8, Fah, Parg, Gbp7, Kcne2, Cln8, Vsig4, C5ar2, Gde1, Prom2, Ltk, Prss12, Col11a2, Gja6,
Fos, Gnb4, Cog6, Map7, Ajuba, Cyp7a1, Ap5m1, Septin14, Ctr9, Mei4, Bscl2, Ubac1, Ptgis, Slc5a10, Cd209e, Lamb2, Ypel3, Ntf5, Mgat2, Fbxl3, Spmip9, Baat, Gbe1, Sox18, Rogdi,
Hdac10, Ptprm, Coro1c, Eif4g2, Hdac11, Tmem106b, Rab3gap2, U90926, Grem2, Il2ra, Tlr5, Rbmx, Klrc1, Hexb, Hsf4, Cyp27b1, Klf7, Krt1, Daam2, Gm45799, Padi2, Edn2, Tnfaip2, Nr1h3, Snapin,
Ctdspl, Dnajb11, Fam163a, Prl7b1, Ints9, Clca2, Hddc3, Atf4, Sec31a, Mchr1, Cyp2c23, Serpina1f, Atp6v1b2, Pacs1, Prdx1, Rdx, Il18, Mylip, Mrpl3, Dgat2l6, Thbs1, Bco1, Kif12, Sgsh, Chd7,
Fcgbp, Firrm, Trappc8, Rrad, Ddx6, Elovl6, Fgf20, Mtss1, Zfp469, Tmem60, Col4a5, Gja8, Krt87, Glt8d2, Chd9, Tomm6, N4bp1, Morc3, Pcsk9, Zfp579, Setd6, Ccnd2, Ifi27l2a, Pkig, Il10,
Cldn3, B4galt1, Ermp1, Fgf14, Chst2, Snrnp40, Slc25a10, Fbf1, Kptn, Lpar6, Galk2, Htr3a, Phkb, Arhgef10, Pllp, Slc8a3, Lepr, Tmem106a, Hmgcs1, Gprasp2, Nr0b1, E2f6, Sgca, Ccpg1, Ppp1r15a,
Arhgef2, Syce1, Sox8, Jarid2, Gipc1, Tiparp, Ell2, Tnfrsf13b, Ascl5, Mocos, Csnk2a2, Gimap6, Tslp, Lyplal1, Cpd, Paox, Alms1, Ide, Timm8a1, Prkacb, Rnf145, Utp4, Wwp2, Chn1, Tmprss15,
Lrrc4c, Lmtk2, Slitrk1, Epg5, Bzw2, Hp, Socs2, Foxp2, Pls3, Zmat5, Pon3, Nsd3, Hsp90aa1, Ncf1, Nck1, Rnf148, Tmtc2, Asb7, Pstpip1, Ctsk, Ghrhr, Mfng, Alkbh8, Adipor1, Cd300ld,
Selenbp1, Mettl23, Auh, Pik3c2a, Tm6sf2, Myo1e, Chmp4c, Tmem248, Prkab1, Slc47a2, Igfbp6, Csnk1g2, Atp8b1, Pilra, Thbd, Adamdec1, Plg, Lyar, Sirt3, Sros1, Tenm1, Tnfaip3, Itch, Sgta, Pttg1ip,
Pus10, Pcnx2, Asgr1, Mlh1, Inmt, Cdc37, Bdkrb1, Chic2, Sh3bp2, Cyp2c70, Erlin2, Rnf122, Sod1, Comt, Gfi1b, Sec63, Ercc1, Arpc1b, Rit1, Aak1, Atg9b, Bloc1s2, Pafah2, Gnmt, Snca,
Epc1, Timm50, Bnip2, Itsn2, Acbd3, Mtf1, Il27ra, Usp12, Sync, Trpv1, Hipk3, Retreg3, Rabgap1, Lsm1, Edc3, Gclm, Avp, Cd59b, Clcn7, Lama5, Mark2, Lcp1, Slc30a8, Ccdc18, Eea1,
Sptbn2, Adora2a, Tex2, Trip13, Arr3, Stimate, Ddr1, Kcnn4, Tpcn1, Pcdh9, Ptp4a1, Atxn3, 2700097O09Rik, Gtf2ird1, Ffar2, Asah1, Dlec1, Cyp4b1, Syk, Syn3, Duox2, Il6, Rrp8, Hcar1, Nxn,
Lama1, Sh3pxd2a, 1700034E13Rik, Irf1, F2r, Arb2a, Nrxn2, Cdh11, Eps8l2, Ndufs1, Mug1, Trappc10, Mep1a, Fcgr2b, Gas6, Pkp4, Cyb5b, Bpgm, Smcr8, Hmox1, Vrk1, Vgf, Gemin4, Stim1, Fgf23,
Ins2, Sgcg, Hpse2, Gse1, Prf1, Eps15l1, Trmt2a, Ampd2, Urm1, Atp7b, Enpp1, Ube3c, Spice1, Tcf23, Mrps34, Stk39, Mafb, Ace2, Ncapd3, Myo9a, Lrrc25, Zc3h12a, Sox17, Atp4a, Arhgef4,
Xrcc5, Dbil5, Ccni, Tpd52l1, Clic5, Sgms1, Ncoa1, Pdcd6ip, Elovl5, Cpe, Sart1, Mpig6b, Bbs10, Tspan18, Hpn, Atg7, Siglech, Lrba, Antxr2, Pepd, Yod1, Zfp35, Slc12a1, Slbp, Liat1,
Irf6, Ramp1, Lratd2, Pi4k2a, Gpr84, Atp5mg, Apoc4, Mindy1, Ncf4, Pip4k2c, Cdkn1a, Ube2s, Slc3a1, Pgap4, Nlk, Mkrn2, Esyt3, Slc26a1, Stk36, Tnip1, Fasl, Kif3c, Lgals3bp, Col1a1, Tnf,
Slc24a4, Lrig3, Nod2, Gramd1c, Aass, Mpv17, Rtn3, Fam20c, Epb41l1, F3, Gsk3a, Gt(ROSA)26Sor, Ewsr1, Arpc5l, Taok2, Cd300ld2, Tbc1d16, Psmb10, Slc9a9, Abcg8, Cyrib, Spop, Tnk2, Ppia, Smarcal1,
Dnah5, Cdkn3, Tanc1, Dnai3, Usp53, Dysf, Aptx, Rhbdl1, Nlrp3, Kif13b, Pitpna, Scamp5, Hdgfl2, Irf8, Cfh, Hdac4, Stk38, Bmal1, Tgfb2, Usp18, Ifnar1, Tgds, Tbc1d23, Gpr146, Ltbp3,
Zfp644, Tlr3, Wdr37, Lif, Wfdc2, Gdf11, Fcrl2, Lrrk2, Orai1, Susd6, Vcf1, Stk3, Slc5a5, Ap4m1, Entr1, Cdc42, Gne, Akap9, Fkrp, Tfr2, Zc3h8, Immt, Dcaf7, Exoc3l2, Bpifb1,
Kcne1, Adcy1, Bbs12, Ptpn6, Adamts7, Gpbar1, Dnm1l, Akt1, Fars2, Birc6, D7Ertd443e, Obp2b, Brip1, Gtf2a1l, Drc7, Rassf5, Mta2, Cnn1, Dguok, Sik1, Cd2ap, Herc1, Ubqln4, Eftud2, Cldnd2,
Kirrel1, Il22, Sec14l1, Ncf2, Il23a, S100a14, Kif5c, Aqp3, Cth, Ccnt1, Degs1, Satb1, Fndc9, Trpc1, Plag1, Awat2, Ppbp, Yif1a, Olr1, C3, Wdr45, Tlk1, Gnai2, Tesk1, Cacna2d1,
C1qc, Nek7, Dbn1, Mtmr3, Ikbke, Cdca8, Anapc1, Nherf2, Lrp2, Kremen1, Zfp341, Nacc2, Orm2, Rln3, Heph, Bltp3b, Dtx4, Cenpe, Sema4d, Tulp3, Ffar4, Ebf1, Ostm1, Chaf1b, Antkmt,
Mrap2, Tmem11, Cd1d1, Romo1, Atp6v1h, Ano5, Cd38, F2, Tnfsf10, Trmo, Trpm1, Agtr1a, Zmym4, Zbtb43, Taf9b, Mcidas, Slc25a18, Serpine1, Pygl, Scg5, Krt17, Dlx3, Cecr2, Runx1, Ppp1r9b,
Scarb2, Cebpb, Septin6, Hipk4, Cd209d, Nsun5, Slc51b, Lyz3, Eci3, Gys2, Cp, Fam199x, Chfr, Timmdc1, Lss, Stat4, Abcd3, Cd59a, Tmem129, Mir122, Nr1h4, Smim8, Il20ra, Cd33, Lgmn,
Fibcd1, Dhtkd1, Tnfrsf1b, Dach1, Gosr2, Wdr53, Hpca, Klf14, Tns2, Slpi, Nphs1, Hadha, Leprotl1, Per2, Npr3, Dennd6b, Pip, Bag4, Sik3, Itsn1, Dnajb14, Slc2a2, Ankib1, Impg2, Rcn1,
Creb3l1, Cdkn2aip, Aff3, Lclat1, Tox, Gprc5c, Mst1r, Slc10a1, Rnf10, Tmem203, Cxcl17, Pou2af3, Spink12, Dhx58, Arhgap29, Hdac7, Flt3, Nrn1l, Denr, Rwdd2a, Stk35, Stoml2, Stag3, Rab4b, Nrxn1,
Abi3bp, Insr, Gm26330, Mast3, Lmna, Il27, Cebpa, Cyp27a1, Npy5r, Irak2, Slc47a1

Exact source: MP:0014787
